Organism: Homo sapiens
Source: Harmonizome dataset Pathway Commons Protein-Protein Interactions
Set type: interacting protein
Association: protein-protein associations from low-throughput or high-throughput protein-protein interaction data
Measurement: association by data aggregation

Genes (13):
MDFI EYA4 TLE1 DACH1 EYA1 VTN SKI EYA3 UBC EYA2 TLE5 CCDC85B FZR1

Gene set: SIX1
SIX homeobox 1. The protein encoded by this gene is a homeobox protein that is similar to the Drosophila 'sine oculis' gene product. This gene is found in a cluster of related genes on chromosome 14 and is thought to be involved in limb development. Defects in this gene are a cause of autosomal dominant deafness type 23 (DFNA23) and branchiootic syndrome type 3 (BOS3). [provided by RefSeq, Jul 2008] (NCBI Entrez Gene Database, 6495)
Link: http://www.ncbi.nlm.nih.gov/gene/6495
